Organism: Homo sapiens
Source: Rat Genome Database disease ontology annotations
Evidence codes: EXP inferred from experiment; IAGP association of genotype and phenotype

Genes annotated directly (1):
- SDHAF2 (succinate dehydrogenase complex assembly factor 2): EXP from CTD; IAGP from ClinVar; IAGP from OMIM; 8 more

Disease: pheochromocytoma/paraganglioma syndrome 2
A paraganglioma characterized by the development of neuroendocrine tumors, usually in adulthood that has material_basis_in heterozygous mutation in the SDHAF2 gene.
Identifier: DOID:0061217
Synonyms: familial glomus tumors 2; Paragangliomas 2; PGL2; PPGL2
Parent terms: is a Hereditary Paraganglioma-Pheochromocytoma Syndromes
